Organism: Homo sapiens
Source: Alliance of Genome Resources disease annotations
Evidence codes: IAGP association of genotype and phenotype

Associated genes (1):
- SOX2 (SRY-box transcription factor 2): implicated, IAGP

Disease: syndromic microphthalmia 3
A syndromic microphthalmia characterized by clinical anophthalmia or microphthalmia, with various extraocular symptoms that has material basis in heterozygous mutation in the SOX2 gene on chromosome 3q26.33.
Identifier: DOID:0111801
Synonyms: AEG syndrome; anophthalmia/microphthalmia-esophageal atresia syndrome; anophthalmia, cinical, with associated anomalies; anophthalmia clinical with associated anomalies; anophthalmia-esophageal-genital syndrome; anophthalmia microphthalmia esophageal atresia
Parent terms: is a autosomal dominant disease; is a syndromic microphthalmia; is a esophageal atresia; is a Nervous System Malformations
